Lymphocytosis
Homo sapiens, Enrichr library DisGeNET

Set type: genes associated with a disease
Resource: https://www.disgenet.org

Genes (64):
ADA, ANG, AR, B3GAT1, BCR, CARD11, CBL, CBLIF, CCL5, CCND1, CD19, CD27, CD28, CD38, CD5, CDK11B, CSF2, CXCL8, DLEU1, DNAJC3, FAS, FCER2, FCGR3A, FCGR3B, HLA-DRB1,
IFIT5, IGH, IGHV1-2, IGHV3-23, IGHV3-69-1, IGHV3OR16-7, IL2, IL5, ITGAE, ITGAM, KIR2DL3, LAMC2, LMNB2, LOC102723407, LONP1, MME, MTR, MYC, MYD88, NCAM1, NFKB1, PAK2, PDIA3, PDLIM7, PIM1,
PKM, PRIM2, PSMD3, PTPRC, RAD23B, SAMD9L, SERPINA5, SH2D1A, STAT3, TCL1A, TCL1B, THPO, TRBV20OR9-2, ZAP70
